# GO0001967 suckling behavior

Organism: Mus musculus
Source: miEAA, miRWalk GO mature

microRNAs (20):
- mmu-miR-301b-3p
- mmu-miR-425-5p
- mmu-miR-24-3p
- mmu-miR-297a-5p
- mmu-miR-26a-5p
- mmu-miR-223-3p
- mmu-miR-15a-5p
- mmu-miR-9-5p
- mmu-miR-181a-5p
- mmu-miR-7b-5p
- mmu-miR-17-5p
- mmu-miR-16-5p
- mmu-miR-340-5p
- mmu-miR-541-5p
- mmu-miR-135a-5p
- mmu-miR-34b-5p
- mmu-miR-363-3p
- mmu-miR-1a-3p
- mmu-miR-20a-5p
- mmu-miR-190a-5p
